Set: GOBP_RELEASE_OF_CYTOCHROME_C_FROM_MITOCHONDRIA
Species: Mus musculus
Database: MSigDB 2026.2.Mm, GO biological process
Description: release of cytochrome c from mitochondria
Exact source: GO:0001836

Members (67):
- Trp73 (transformation related protein 73)
- Tnfsf10 (tumor necrosis factor (ligand) superfamily, member 10)
- Nol3 (nucleolar protein 3 (apoptosis repressor with CARD domain))
- Trp53 (transformation related protein 53)
- Bok (BCL2-related ovarian killer)
- Bad (BCL2-associated agonist of cell death)
- Bid (BH3 interacting domain death agonist)
- Prkaa2 (protein kinase, AMP-activated, alpha 2 catalytic subunit)
- Mapk9 (mitogen-activated protein kinase 9)
- Wdr35 (WD repeat domain 35)
- Bcl2a1d (B cell leukemia/lymphoma 2 related protein A1d)
- Casp2 (caspase 2)
- Moap1 (modulator of apoptosis 1)
- Atp7a (ATPase, copper transporting, alpha polypeptide)
- Bcl2l1 (BCL2-like 1)
- Pycard (PYD and CARD domain containing)
- Plscr3 (phospholipid scramblase 3)
- Mllt11 (myeloid/lymphoid or mixed-lineage leukemia; translocated to, 11)
- Triap1 (TP53 regulated inhibitor of apoptosis 1)
- Opa1 (OPA1, mitochondrial dynamin like GTPase)
- Ggct (gamma-glutamyl cyclotransferase)
- Psmd10 (proteasome (prosome, macropain) 26S subunit, non-ATPase, 10)
- Pla2g6 (phospholipase A2, group VI)
- Prkaa1 (protein kinase, AMP-activated, alpha 1 catalytic subunit)
- Mfn2 (mitofusin 2)
- Jun (Jun proto-oncogene, AP-1 transcription factor subunit)
- Timm50 (translocase of inner mitochondrial membrane 50)
- Bbc3 (BCL2 binding component 3)
- Bcl2l10 (Bcl2-like 10)
- Fam162a (family with sequence similarity 162, member A)
- Hgf (hepatocyte growth factor)
- Igf1 (insulin-like growth factor 1)
- Plaur (plasminogen activator, urokinase receptor)
- Bax (BCL2-associated X protein)
- Mcl1 (myeloid cell leukemia sequence 1)
- Bik (BCL2-interacting killer)
- Pmaip1 (phorbol-12-myristate-13-acetate-induced protein 1)
- Sfn (stratifin)
- Ghitm (growth hormone inducible transmembrane protein)
- Gpx1 (glutathione peroxidase 1)
- Gzmk (granzyme K)
- Sod2 (superoxide dismutase 2, mitochondrial)
- Bcl2l2 (BCL2-like 2)
- Hrk (harakiri, BCL2 interacting protein (contains only BH3 domain))
- Bcl2a1a (B cell leukemia/lymphoma 2 related protein A1a)
- Cck (cholecystokinin)
- Bak1 (BCL2-antagonist/killer 1)
- Higd1a (HIG1 domain family, member 1A)
- Fas (Fas cell surface death receptor)
- Bnip3 (BCL2/adenovirus E1B interacting protein 3)
- Lmna (lamin A)
- Prelid1 (PRELI domain containing 1)
- Pink1 (PTEN induced putative kinase 1)
- Casp6 (caspase 6)
- Arrb2 (arrestin, beta 2)
- Gper1 (G protein-coupled estrogen receptor 1)
- Fzd9 (frizzled class receptor 9)
- Fxn (frataxin)
- Smad3 (SMAD family member 3)
- Ppif (peptidylprolyl isomerase F (cyclophilin F))
- Bcl2 (B cell leukemia/lymphoma 2)
- Bcl2l11 (BCL2 like 11)
- Akt1 (Akt serine/threonine kinase 1)
- Bmf (BCL2 modifying factor)
- Prkn (parkin RBR E3 ubiquitin protein ligase)
- Parl (presenilin associated, rhomboid-like)
- Mmp9 (matrix metallopeptidase 9)
